Organism: Mus musculus
Source: Gene Ontology annotations
Aspect: cellular component
Evidence codes: IEA electronic annotation; ISO sequence orthology; ISS sequence or structural similarity

Genes annotated directly (7):
- Abca4 (ATP-binding cassette, sub-family A member 4): located in, ISS
- Gucy2e (guanylate cyclase 2e): located in, ISO; IEA
- Gucy2f (guanylate cyclase 2f): located in, ISO; IEA
- Pde6a (phosphodiesterase 6A, cGMP-specific, rod, alpha): is active in, ISO
- Pde6b (phosphodiesterase 6B, cGMP, rod receptor, beta polypeptide): is active in, IEA; ISO
- Rgs9 (regulator of G-protein signaling 9): is active in, ISO
- Rho (rhodopsin): is active in, IEA; ISO

GO term: rod photoreceptor disc membrane
Stack of disc membranes located inside a rod photoreceptor outer segment, and containing densely packed molecules of rhodopsin photoreceptor proteins that traverse the lipid bilayer. It is thought that rod disc membranes arise as evaginations of the ciliary membrane near the base of the outer segment, which then become completely separated from the ciliary membrane, during the development of the rod outer segment.
Identifier: GO:0120202
Parent terms: is a cytoplasmic vesicle membrane; is a photoreceptor disc membrane
Child terms with annotated genes: rod photoreceptor phosphodiesterase 6 complex (2)
